oocyte/zygote/embryo maturation arrest 23
Rattus norvegicus, Rat Genome Database disease ontology annotations

An oocyte/zygote/embryo maturation arrest that is characterized by female infertility due to developmental arrest. Oocytes can be fertilized, but maturation fails at the oocyte, zygote, or embryo stage and that has material basis in heterozygous or homozygous mutation in the TUBA4A gene  on chromosome 2q35.

Identifier: DOID:0061325
Synonyms: OZEMA23
Parent terms: is a autosomal dominant disease; is a autosomal recessive disease; is a oocyte/zygote/embryo maturation arrest; is a Female Infertility
Evidence codes: ISO sequence orthology

Genes annotated directly (1):
- Tuba4a (tubulin, alpha 4A): ISO from ClinVar; ISO from OMIM
